# GATA3 (GATA binding protein 3) (part 6 of 8)

Organism: Homo sapiens
Source: UniBind robust binding sites
Method: ChIP-seq peaks with a well-placed motif match, within 1000 bases of a transcription start site; from most of the collection's experiments

Genes with a site, most supported first, continued:
PTP4A2, LOC128031832, KPNA6, TXLNA, AL109945.1, ENSG00000270850, ZBTB8A, AC114489.1, TRIM62, AL513327.3, ZSCAN20, HSPD1P14, AL121988.1, ZMYM1, SFPQ, ZMYM4, C1orf216, TRAPPC3, LSM10, OSCP1, AL596257.1, SNIP1, GNL2, AL513220.1, AIRIM,
ENSG00000230955, RNU6-584P, MYCBP, ENSG00000273637, ENSG00000235549, AKIRIN1, HPCAL4, MYCL, CAP1, EXO5, ENSG00000238287, ZNF684, GTF2F2P2, ENSG00000272145, CITED4, AC119677.1, AC093151.8, SCMH1-DT, LOC124904158, LOC128125817, ZNF691, ENSG00000225099, ATP6V0CP4, HYI, HYI-AS1,
KDM4A, ENSG00000284989, DPH2, SLC6A9, KLF18, RPS8, AL592166.1, SNORD55, PLK3, TOE1, MUTYH, MMACHC, CCDC163, ENSG00000225447, POMGNT1, LRRC41, UQCRH, MKNK1-AS1, MKNK1, MOB3C, EFCAB14-AS1, CYP4B1, CYP4A11, ENSG00000290466, ENSG00000242267,
AGBL4-IT1, ENSG00000230828, DMRTA2, AL049637.2, FAF1, TTC39A-AS1, MIR761, KTI12, AL445685.1, ENSG00000285839, CC2D1B, AL513218.2, ENSG00000224680, AL355483.3, IFT25, LRRC42, ENSG00000279049, SSBP3, AL590440.1, PCSK9, MIR4422HG, ENSG00000199831, AL353681.1, C8A, C8B,
DAB1-AS1, OMA1, AL035411.3, ENSG00000270209, ENSG00000271200, MIR3116-1, MIR3116-2, ENSG00000270549, AL162400.1, LINC01739, LINC00466, MIR6068, ENSG00000234784, AL357078.2, JAK1, ENSG00000288804, ENSG00000248458, AL133320.2, C1orf141, GADD45A, AL035412.1, LRRC40, ANKRD13C, ANKRD13C-DT, MIR186,
ZRANB2, ENSG00000271618, LINC01360, LRRIQ3, FPGT, FPGT-TNNI3K, SNORD45B, AC104458.1, ENSG00000237552, RNU7-8P, USP33, MIGA1, RNA5SP21, NEXN-AS1, AC103591.4, RNA5SP23, IFI44, AL353651.1, SPATA1, GNG5, AC104169.1, MCOLN2, MCOLN3, C1orf52, BCL10,
ENSG00000223653, AC092807.1, ZNHIT6, ODF2L, CLCA2, CLCA1, HS2ST1, SELENOF, ENSG00000270507, GBP1, ENSG00000234518, LOC105378842, ENSG00000289712, AC099063.1, LRRC8B, LRRC8D, ENSG00000272931, LINC02788, ENSG00000225446, LINC02609, ZNF644, CDC7, HSP90B3P, LPCAT2BP, PRKAR1AP1,
ENSG00000226773, GFI1, ENSG00000229992, ENSG00000289544, RN7SL692P, FNBP1L, MIR760, AL049796.1, LOC124905716, PTBP2, ENSG00000233557, PLPPR4, FRRS1, SLC35A3, AC118553.1, ENSG00000283761, ENSG00000234332, GPR88, AC093157.2, LOC124900440, OLFM3, ENSG00000162699, VAV3-AS1, AL359258.2, AL160171.1,
AL591719.2, STXBP3, AKNAD1, WDR47, ELAPOR1, CFAP276, SORT1, MIR197, GSTM2, AL450468.1, AL160006.1, SLC6A17-AS1, CHI3L2, ENSG00000234020, ENSG00000227179, INKA2, INKA2-AS1, WNT2B, MOV10, PPM1J, LRIG2, LRIG2-DT, RSBN1, PTPN22, OLFML3,
AL591742.2, ENSG00000225650, CSDE1, ENSG00000233730, NGF-AS1, NGF, MIR548AC, CD101, MAN1A2, SPAG17, LOC105378930, LOC105378933, AL139420.2, SEC22B, ENSG00000274642, RNVU1-19, AC253572.2, RNVU1-4, H2BP1, AC244453.3, ENSG00000291123, EMBP1, AL592494.2, ENSG00000224857, RNVU1-23,
ENSG00000270872, ENSG00000290121, GPHRA, NBPF25P, CD160, ENSG00000244619, ENSG00000290578, NBPF12, ENSG00000230832, ENSG00000283342, CCT8P1, RN7SL261P, ENSG00000235988, AC245100.6, ENSG00000280649, ENSG00000286185, NOTCH2NLC, H3C13, H2BC19P, SF3B4, VPS45, ENSG00000285184, RNU2-17P, CA14, AC242988.1,
APH1A, C1orf54, ENSG00000203804, RN7SL473P, GOLPH3L, UBE2D3P3, SETDB1, PSMD4, CGN, AL391335.1, CELF3, AL589765.7, RORC, C2CD4D, SPTLC1P4, IVL, LINC01527, S100A12, S100A6, S100A4, S100A2, CHTOP, ENSG00000271853, AL162258.2, CRTC2,
CREB3L4, JTB, JTB-DT, ENSG00000285779, MIR5698, UBAP2L, LTAP1, ENSG00000278694, UBE2Q1, FLAD1, SLC50A1, THBS3-AS1, MIR92B, GBA1, SCAMP3, MIR555, ASH1L-AS1, ENSG00000225082, ENSG00000287839, AL162734.1, GON4L, SYT11, RIT1, ARHGEF2, ARHGEF2-AS2,
SSR2, LOC105371729, LAMTOR2, MIR9-1HG, ENSG00000289593, NAXE, AL365181.4, AL365181.3, NES, AL590666.4, MRPL24, HDGF, NTRK1, KRT8P45, FCRL5, CD1D, RPS10P8, CD1A, CD1E, OR10K2, LOC107985213, OR10R1P, RNA5SP60, OR10J6P, SLAMF8,
TAGLN2, LINC01133, ENSG00000258465, AL121985.1, ENSG00000275801, F11R, ENSG00000232879, TSTD1, ENSG00000270149, USP21, AL590714.1, B4GALT3, ADAMTS4, TOMM40L, MPZ, ENSG00000215840, HSPA6, FCRLB, ENSG00000285636, MIR556, ENSG00000289713, CCDC190, NUF2, RNA5SP63, RXRG,
ALDH9A1, ENSG00000215838, FAM78B, MAEL, ILDR2, STYXL2, ENSG00000227776, RCSD1, AL031733.2, MPZL1, XCL2, AL031726.2, LINC00970, ENSG00000289466, BLZF1, NME7, ENSG00000234604, SLC19A2, Z99572.1, SELL, ENSG00000288139, KIFAP3, ENSG00000231424, ENSG00000213060, PIGC,
TNFSF18, TNFSF4, RPL26P11, RC3H1, RPL30P1, KIAA0040, ENSG00000235628, LINC01657, COP1, ENSG00000236021, PAPPA2, RASAL2-AS1, C1orf220, AL137796.1, ENSG00000273062, ENSG00000228196, LOC124900429, ENSG00000231564, AXDND1, QSOX1, XPR1, ENSG00000233537, RNF2, ENSG00000233583, GS1-279B7.1,
LOC100131939, ENSG00000288562, PTGS2, ENSG00000273129, PLA2G4A, ENSG00000235083, RNA5SP73, RGS18, RGS2, ENSG00000228167, ENSG00000289697, ENSG00000235748, ENSG00000237861, CRB1, ENSG00000233040, C1orf53, PTPRC, ENSG00000236278, ENSG00000233410, ENSG00000228530, RNU6-570P, CSRP1, CSRP1-AS1, TIMM17A, ENSG00000232296,
ARL8A, ENSG00000226862, KDM5B, RABIF, ENSG00000230280, KLHL12, CYB5R1, ZC3H11A, ZBED6, ENSG00000237379, REN, RPL21P19, AL512306.3, RAB29, AC119673.1, ENSG00000285417, AC244035.2, RASSF5, EIF2D, DYRK3, DYRK3-AS1, IL19, ENSG00000271680, FCMR, ENSG00000226843,
ENSG00000225712, G0S2, HSD11B1, C1orf74, KCNH1, ENSG00000234233, PACC1, NENF, LOC105372906, AC092803.1, AC092803.4, ANGEL2, PROX1, ENSG00000223869, KCTD3, GPATCH2, SPATA17, RRP15, IARS2, SNORA36B, MIR664A, HDAC1P2, MTARC2, MTARC1, ENSG00000286231,
LOC105372937, ENSG00000228437, LINC02257, AL513314.1, TAF1A, TAF1A-AS1, TLR5, LOC124904522, CNIH4, EPHX1, AL117348.1, LEFTY2, ENSG00000234478, ENSG00000223282, STUM, ITPKB, LOC124904530, PSEN2, AL353689.2, CDC42BPA, ENSG00000237193, TRIM11, RNA5S6, RNA5S8, RNA5S12,
RHOU, RN7SKP276, ENSG00000224407, COG2, CAPN9, TRIM67, GNPAT, FSAF1, TSNAX, TSNAX-DT, TSNAX-DISC1, ENSG00000287856, ENSG00000229228, ENSG00000224436, RN7SL299P, ENSG00000232175, NTPCR, RNU4-77P, KCNK1, AL122008.1, RPS15P2, LINC01354, ENSG00000288760, AL161640.1, LOC124900421,
LINC02961, ENSG00000289377, RN7SL668P, SNORA14B, RBM34, ENSG00000289114, GNG4, AL139161.1, AL122018.2, RPL35P1, LOC105373220, GREM2, LOC100506929, THAP12P8, AL359764.2, KMO, MAP1LC3C, ENSG00000213690, AKT3, AL590483.1, RN7SL148P, CATSPERE, COX20, BX323046.1, ENSG00000223353,
ENSG00000235021, ENSG00000227953, AHCTF1, ZNF669, ENSG00000286747, ENSG00000227671, OR3D1P, OR11L1, ENSG00000226191, ENSG00000289367, IDI1, ENSG00000231743, AL731533.1, AL139280.2, LINC02669, LOC107984195, AKR1E2, NET1, CALML5, ASB13, GDI2, AL596094.1, IL2RA, PFKFB3, MIR3155A,
MIR3155B, ENSG00000289934, SFMBT2, ENSG00000278982, TAF3, AL390294.1, GATA3, ENSG00000271251, ENSG00000228027, CELF2-AS2, USP6NL, SEC61A2, OPTN, CCDC3, ENSG00000289266, PHYH, ENSG00000228181, TRDMT1, VIM, STAM, STAM-DT, MRC1, SLC39A12-AS1, AIFM1P1, SKIDA1,
AL157831.3, ENSG00000279631, COMMD3, COMMD3-BMI1, BMI1, AL513128.3, RNA5SP304, ENSG00000223928, THNSL1, LINC00836, HIRAP1, RNU6-632P, RAB18, ODAD2, MRPS21P5, RN7SKP39, ENSG00000232624, LOC105376473, RNU6-908P, SVIL, LOC124902403, DNM1P17, ENSG00000241621, LOC105376478, ENSG00000289898,
ENSG00000237797, KIF5B, RPS4XP11, RPL7AP53, ENSG00000233387, AL353600.1, RPL23P11, AL392046.1, CCNY, ENSG00000271335, GJD4, FZD8, MTND4P18, MTND5P17, NAMPTP1, ENSG00000275675, ZNF37A, ENSG00000283930, ENSG00000290535, RASGEF1A, ZNF32-AS1, ZNF32, ENSG00000271173, AL137026.3, ZNF22-AS1,
ZNF22, ENSG00000243349, ENSG00000277757, ENSG00000290529, MARCHF8, FAM25EP, NCOA4, ENSG00000290874, RBP3, FRMPD2, ENSG00000231906, ARHGAP22, AC060234.3, AC060234.1, DRGX, OGDHL, TIMM23B-AGAP6, TIMM23B, PARG, SLC9A3P3, WASHC2A, WASHC2EP, ASAH2B, AL589794.2, ENSG00000289158,
CISD1, AC016396.1, LOC102724768, ANK3, CDK1, ZNF365, LOC283045, TATDN1P1, LOC124902439, ENSG00000227173, LOC100421870, ENSG00000289325, ENSG00000213606, DNAJC12, AL133551.1, RPS3AP37, CCAR1, HKDC1, LOC101928994, MTCO2P23, COL13A1, ENSG00000224725, NODAL, PRF1, ENSG00000231366,
AC073176.2, UNC5B-AS1, LOC105378353, VSIR, ASCC1, ANAPC16, DDIT4, SNX19P4, ENSG00000231471, MCU, ENSG00000280166, PLA2G12B, ENSG00000288559, CFAP70, AC073389.1, CHCHD1, ENSG00000288823, VCL, ENSG00000236900, ENSG00000232342, SAMD8, VDAC2, COMTD1, ZNF503, ZNF503-AS2,
ENSG00000272692, AC010997.5, AL731575.1, AL731555.1, AC012560.1, AL583852.1, ZMIZ1, AL133481.3, RPL22P18, MAT1A, ENSG00000226659, GRID1-AS2, RNA5SP322, LOC124902473, WAPL, WAPL-DT, MMRN2, GLUD1, ENSG00000228055, ENSG00000231569, MIR4678, AL138767.1, ATAD1, CFL1P1, KLLN,
MLDHR, LOC124900295, HECTD2, TNKS2-DT, FGFBP3, FGFBP3-AS1, RNY3P12, HHEX, CYP26A1, MYOF, SLC35G1, ENSG00000234724, TBC1D12, CYP2C18, CYP2C58P, PDLIM1, SORBS1, CCNJ, ENTPD1-AS1, NPM1P25, DNTT, OPALIN, ENSG00000235677, PIK3AP1, LCOR,
FRAT1, AVPI1, MARVELD1, MIR1287, ERLIN1, CHUK, ENSG00000227492, NDUFB8, ENSG00000255339, HIF1AN, AL138762.1, KAZALD1-DT, KAZALD1, ENSG00000288844, RNU2-59P, KCNIP2, LDB1, PPRC1, ELOVL3, NFKB2, PSD, FBXL15, ARL3, SFXN2, ENSG00000166272,
AL121929.3, MIR609, GSTO2, MIR4482, ENSG00000228261, CFAP58, LOC105378482, DUSP5, AL136368.1, ADRA2A, RPS6P15, GPAM, MIR4295, ENSG00000233547, UBE2V1P5, TDRD1, ENSG00000279796, RNU6-1121P, ATRNL1, PNLIPRP3, SHTN1, AC023283.1, LINC00867, FAM204A, ENSG00000289126,
NACAP2, FGFR2, ENSG00000226864, PLEKHA1, FAM24B-CUZD1, FAM24B, C10orf88B, HMX3, ENSG00000288757, ENSG00000214807, AL731577.1, CTBP2, MMP21, BCCIP, UROS, FANK1, ENSG00000287326, AL355537.1, LOC124902559, C10orf143, ADAM8, PAOX, CYP2E1, SIRT3, PSMD13,
ENSG00000289568, IFITM1, TALDO1, CRACR2B, ENSG00000198788, ENSG00000230980, LSP1, MRGPRE, ENSG00000255141, ENSG00000224555, RPS29P20, TRIM68, OR51F1, OR51S1, ENSG00000290651, OR51B3P, OR51B2, LOC100418885, OR52B5P, ENSG00000229534, OR52P1, OR52E5, OR52Q1P, OR52B2, FHIP1B,
CNGA4, CAVIN3, APBB1, TRIM3, MRPL17, GVINP1, GVINP2, OR10A4, AC027804.1, OLFML1, OVCH2, AC104237.1, ENSG00000170688, ENSG00000289714, LMO1, STK33, TRIM66, RPL27A, DENND2B, AC100763.1, ENSG00000289976, USP47, ENSG00000254680, BMAL1, ENSG00000290083,
RNA5SP331, LINC02751, MIR6073, SOX6, AC124798.1, SERGEF, SAA3P, LDHAL6A, CSRP3, E2F8, NAV2-AS5, ENSG00000270607, ENSG00000279266, SLC6A5, ENSG00000289944, CCDC179, ENSG00000255489, LINC02758, AC090791.1, DNAJC24, DCDC1, ELP4, IMMP1L, AL035078.2, ENSG00000227160,
ENSG00000273908, ENSG00000277119, EIF3M, TCP11L1, HIPK3, C11orf91, ENSG00000220204, ELF5, ENSG00000270491, ENSG00000255443, FJX1, PRR5L, ENSG00000255563, AC068205.1, EXT2, TP53I11, PRDM11, ENSG00000255267, LINC02716, SLC35C1, DGKZ, MDK, LRP4-AS1, CSTPP1, DDB2,
AC018410.2, SPI1, SLC39A13, SLC39A13-AS1, PSMC3, MTCH2, ENSG00000271543, OR5I1, OR10AK1P, OR10AG1, OR8L1P, OR5AL2P, LOC100129607, OR9G1, ENSG00000273255, SSRP1, UBE2L6, CLP1, MED19, SELENOH, ENSG00000254732, BTBD18, ENSG00000254601, OR1S2, ZFP91,
ENSG00000255073, LOC100420019, FAM111B, ENSG00000289635, DTX4, OR4D9, ENSG00000234964, MS4A1, MS4A15, ENSG00000257052, CD6, CD5, TMEM138, CYB561A3, LOC105369329, ENSG00000279878, RPLP0P2, ENSG00000289268, RPS2P37, LINC02733, ROM1, EML3, TTC9C, HNRNPUL2, HNRNPUL2-BSCL2,
TAF6L, AP001160.2, TMEM179B, AP001160.3, STX5, STX5-DT, TEX54, SNORD22, ENSG00000285388, ENSG00000256847, ATL3, OTUB1, AP006333.1, MACROD1, STIP1, DNAJC4, PPP1R14B, PPP1R14B-AS1, ESRRA, PRDX5, TRMT112, AP003774.1, SF1, ENSG00000269038, RPS16P6,
MIR194-2HG, ENSG00000270775, CDC42EP2, DPF2, TIGD3, ENSG00000289231, ENSG00000278050, ENSG00000278144, ENSG00000275948, MIR612, ENSG00000279243, AP000769.6, TALAM1, MAP3K11, PCNX3, KAT5, OVOL1, MUS81, EFEMP2, FOSL1, SF3B2, RAB1B, ENSG00000254762, SLC29A2, DPP3,
ENSG00000255517, RBM4B, SPTBN2, LRFN4, PC, AP001885.3, ANKRD13D, SSH3, PPP1CA, NUDT8, ACY3, NDUFS8, GLTC1, CHKA, ENSG00000255236, IGHMBP2, MRPL21, CTTN, ENSG00000246889, SHANK2-AS3, LAMTOR1, PHOX2A, AP000593.4, LINC01537, PDE2A,
AP000763.4, PLEKHB1, AP003717.1, LOC100421622, C2CD3, PGM2L1, AP001085.1, MIR548AL, LIPT2, LIPT2-AS1, RNF169, ENSG00000286943, ZDHHC20P3, ENSG00000255136, TPBGL, ENSG00000255326, THAP12, GVQW3, AP003119.1, ENSG00000219529, ENSG00000255115, MIR5579, PRCP, ANKRD42, ANKRD42-DT,
LOC124902727, TMEM126A, CREBZF, PICALM, RNU6-560P, ENSG00000254843, LOC100420680, GRM5, ENSG00000279697, ENSG00000280201, MTND1P35, CHORDC1, ENSG00000280367, MIR1261, TUBB4BP4, SLC36A4, AP003969.1, DEUP1, CEP295, VSTM5, HPRT1P3, AP000786.1, MRE11, ANKRD49, FUT4,
AP000943.1, ENSG00000255666, SRSF8, ENDOD1, MTMR2, MIR1260B, ENSG00000255059, ARHGAP42-AS1, ENSG00000255504, PLS1P1, ANGPTL5, MMP20, ENSG00000256035, ENSG00000204403, ENSG00000284715, CASP5, ENSG00000255065, AP003173.1, C11orf65, EXPH5, AP003123.1, POU2AF3, COLCA1, LOC100132078, ALG9,
DIXDC1, DLAT, PIH1D2, NKAPD1, TIMM8B, SDHD, ENSG00000255292, AP003100.1, ENSG00000288070, RNU6-1107P, USP28, HTR3B, NNMT, LNC-RHL1, SIK3, AP000936.1, PCSK7, JAML, MPZL3, MPZL2, ENSG00000280032, ATP5MG, AP001267.1, ENSG00000285827, KMT2A,
TMEM25, MIR6716, AP004609.3, RN7SL688P, H2AX, C2CD2L, RNF26, USP2-AS1, USP2, THY1, ENSG00000289553, ENSG00000288047, TRIM29, LOC101929227, TBCEL, ENSG00000289391, AP000755.2, CRTAM, ENSG00000213184, RPL34P23, AP001970.1, ZNF202, ENSG00000290080, OR6X1, OR8G3,
SLC5A4P1, AP001804.1, ENSG00000229386, ENSG00000290695, ENSG00000255315, PANX3, FYRD1, SPA17, MSANTD2, MSANTD2-AS1, ROBO3, CCDC15, CCDC15-DT, PKNOX2-AS1, ENSG00000149557, CHEK1, ENSG00000288907, DDX25, TIRAP, GSEC, LOC101929473, ENSG00000289936, ETS1, MIR6090, ENSG00000288975,
ENSG00000240121, TMEM45B, ENSG00000287426, ADAMTS15, LINC02873, SNX19, AP002856.2, ENSG00000279497, ENSG00000255371, NCAPD3, GLB1L3, ENSG00000289399, AC007406.5, LOC105369595, RNU7-103P, ENSG00000275811, ENSG00000289832, ADIPOR2, AC005342.2, LINC00940, ENSG00000256837, AC005293.1, ENSG00000246627, FKBP4, ENSG00000256030,
PARP11, ENSG00000289105, FERRY3, RAD51AP1, AKAP3, NDUFA9, ENSG00000255639, ENSG00000256417, ENSG00000255983, PLEKHG6, CD27, TAPBPL, CD27-AS1, GAPDH, ENSG00000255966, IFFO1, ING4, AC125494.1, COPS7A, AC125494.3, ENSG00000288814, ENSG00000111671, DSTNP2, ENO2, C12orf57,
RNU7-1, U47924.2, MIR200CHG, AC018653.3, ENSG00000284522, NANOGNB, ENSG00000255581, FOXJ2, RNU6-275P, RIMKLB, KLRG1, AC006581.1, LINC00612, A2M-AS1, ENSG00000214826, CLEC1B, KLRK1, KLRC3, SMIM10L1, AC134349.1, ENSG00000255790, ENSG00000277705, RNU6-318P, ENSG00000290048, DUSP16,
RPL19P17, CDKN1B, RPL37AP9, RPL13AP20, GPRC5D, EMP1, AC022276.1, AC007527.1, ENSG00000244573, ENSG00000290040, PLBD1, H2AJ, PTPRO, AC092110.1, ENSG00000255909, ENSG00000287075, IAPP, CMAS, ENSG00000115934, BCAT1, ENSG00000255921, AC087239.1, ENSG00000289928, TUBB4BP1, AC019209.1,
SSPN-AS1, AC055720.1, ENSG00000247903, TM7SF3, STK38L, BMAL2, ENSG00000257037, KLHL42, MANSC4, AC012150.1, FAR2, ENSG00000257599, AC012673.1, PPIAP44, LINC02387, RPL31P50, AMN1, AMN1-AS1, AC016957.2, ENSG00000257852, RNU6-494P, ENSG00000257643, ST13P9, AK6P2, AC087897.2,
CPNE8, RPL7AP74, YAF2, ENSG00000257225, PRICKLE1, NELL2, LOC100419293, ARID2, RN7SL246P, RPL13AP21, SLC38A1, SLC38A2-AS1, ENSG00000258352, MIR4698, LOC124900322, SLC48A1, ENSG00000258051, H1-7, AC024257.5, DRC2, RPL32P27, WNT1, PRKAG1, DHH-AS1, TROAP,
ENSG00000257570, NCKAP5L, BCDIN3D-AS1, BCDIN3D, RACGAP1, COX14, AC074032.1, AC008147.1, ATF1, ENSG00000289695, HIGD1C, AC008121.3, DAZAP2, CELA1, SCN8A, KRT86, KRT83, ENSG00000258120, KRT77, ENSG00000257343, BTBD10P1, ENSG00000241146, KRT18, EIF4B, ENSG00000257808,
CSAD, ZNF740, RARG, PFDN5, ENSG00000288663, SP1, AC023509.3, ATP5MC2, CALCOCO1, HOXC9, HOXC-AS1, CMARR, AC023794.5, ENSG00000289154, ZNF385A, AC079313.2, ENSG00000257477, OR9K1P, OR6C5P, OR6C76, OR6C68, OR10P1, AC025162.2, DGKA, SUOX,
RPS26, AC034102.3, ERBB3, RPL41, AC034102.6, RNF41, ENSG00000144785, CNPY2, TIMELESS, ENSG00000258816, ENSG00000278400, ZBTB39, NAB2, R3HDM2-DT, INHBC, MARS1, MBD6, DCTN2, B4GALNT1, AGAP2, MIRLET7IHG, DPY19L2, AC079866.2, LOC124903101, LOC124903098,
MSRB3, TMBIM4, ENSG00000228144, HELB, LINC02421, AC025423.4, RNU7-4P, ENSG00000257336, CPSF6, ENSG00000257818, AC020656.1, RAB3IP, RAB3IP-DT, LOC124902964, LOC124900332, ZFC3H1, THAP2, AC011601.1, RAB21, LINC02444, CAPS2, GLIPR1L2, PHLDA1-AS1, RTN4IP1P1, BBS10,
AC107032.3, AC124784.1, ENSG00000257835, PAWR, ENSG00000258044, PPFIA2-AS2, PPFIA2, TMTC2, AC091214.1, LOC107984536, LOC102724680, RASSF9, AC025034.1, MRPL2P1, DCN, ENSG00000258148, AC126175.2, ENSG00000289605, LINC02404, LINC02391, LINC02412, AC073655.3, MIR5700, KRT19P2, MIR492,
ENSG00000257666, NTN4, RNU6-247P, LINC02410, ENSG00000289949, RNU4-24P, ENSG00000273942, ENSG00000275231, MIR4303, ENSG00000225185, ANKS1B, AC078916.1, ACTR6, GAS2L3, ENSG00000258033, SLC5A8, MYBPC1, RNU6-101P, ENSG00000258288, NT5DC3, TMEM263, LOC196469, ISCU, RNU7-169P, ALKBH2,
FAM222A-AS1, ARPC3, VPS29, RAD9B, ENSG00000278993, TCTN1, VHRT, ATXN2, ATXN2-AS, ENSG00000257767, MIR3657, NAA25, TRAFD1, AC004217.1, RPL7AP60, OAS3, SLC8B1, ENSG00000258244, TBX3-AS1, AC078880.4, AC012157.2, AC131159.1, WSB2, PEBP1, RAB35,
RAB35-AS1, GCN1, TRIAP1, GATC, SRSF9, AC063943.1, RNF10, LOC128071547, ENSG00000289401, ENSG00000213137, ENSG00000279001, P2RX4, ANAPC5, TMEM120B, CFAP251, LINC02985, RSRC2, KNTC1, HIP1R, ENSG00000280138, RILPL2, DDX55, ATP6V0A2, ENSG00000178882, SCARB1,
LOC100421201, ENSG00000256128, LINC02372, LOC105370061, ENSG00000249345, AC079949.1, LOC100420119, ENSG00000265061, ENSG00000279193, STX2, RAN, ADGRD1, AC131009.2, AC148477.4, ENSG00000279704, ENSG00000280150, P2RX2, PXMP2, POLE, GOLGA3, ENSG00000206192, ENSG00000231184, MPHOSPH8, GJA3, IFT88,
LOC105370103, XPO4, ENSG00000233780, LATS2, MIPEPP3, LOC101928764, ZDHHC20, MICU2, FGF9, ENSG00000289860, MIPEP, LOC105370115, ENSG00000225674, SPATA13-AS1, CPAP, LINC00463, MTMR6, SHISA2, ENSG00000233963, CDK8, ENSG00000223782, USP12, ENSG00000230641, RPL21, ENSG00000234772,
ENSG00000275294, RASL11A, MTIF3, ENSG00000289827, LNX2, PAN3, ENSG00000261485, SLC46A3, SLC7A1, UBL3, ENSG00000289302, USPL1, ALOX5AP, ENSG00000237879, AL138708.1, ENSG00000237637, BRCA2, ZAR1L, ENSG00000215515, N4BP2L2-IT2, AL138820.1, ENSG00000226968, RFC3, NBEA, RFXAP,
LINC00547, POSTN, ENSG00000271429, RN7SKP2, MRPS31, SUGT1P3, RN7SL597P, KBTBD6, KBTBD6-DT, ENSG00000215482, MTRF1, FAM216B, ENSG00000229928, MIR8079, AL589745.2, ENSG00000230731, ENSG00000277831, SMARCE1P5, GTF2F2, TPT1, ENSG00000170919, SLC25A30, ENSG00000251015, CBY2, ENSG00000235366,
AL158196.1, RB1, RB1-DT, AL157813.1, ENSG00000287599, CDADC1, ENSG00000288743, PHF11, EBPL, AL137060.3, MIR4703, ATP5PBP1, DHRS12, ENSG00000231856, TMEM272, ENSG00000285444, ENSG00000236044, ALG11, CKAP2, CKAP2-DT, ENSG00000291255, ENSG00000237092, LINC00458, AL442636.1, LOC124903233,
ENSG00000278630, ENSG00000234421, TDRD3, MIR4704, ENSG00000229910, ENSG00000276841, BORA, MZT1, KLF12, ENSG00000235532, ENSG00000223880, LMO7-AS1, ENSG00000118903, OBI1-AS1, AL139002.1, RBM26, RBM26-AS1, VENTXP2, ENSG00000233349, SLITRK6, LINC00373, RPL29P29, ENSG00000288552, ENSG00000236176, MIR17HG,
GPC5, TGDS, GPR180, CLDN10, DZIP1, ENSG00000234267, ENSG00000286334, ENSG00000275919, UBAC2, UBAC2-AS1, GPR18, MIR623, HMGB3P4, ENSG00000280734, ENSG00000270632, GGACT, NALCN-AS1, ENSG00000229975, ENSG00000279702, TEX30, BIVM, BIVM-ERCC5, ERCC5, ENSG00000227248, ABHD13,
LIG4, IRS2, LOC101927712, COL4A2-AS1, ANKRD10, AL139384.2, ENSG00000235280, ENSG00000289354, F10-AS2, PCID2, CUL4A, GRTP1, TFDP1, ATP4B, ENSG00000233695, ENSG00000232487, ENSG00000289904, CHAMP1, OR4K3, PARP2, AL355075.4, RPPH1, RNA5SP382, ENSG00000259162, ENSG00000291038,
RNASE9, OR6S1, EDDM3A, EDDM3B, RN7SL189P, SMARCE1P3, SUPT16H, LOC107984643, METTL3, AC243972.1, TRAV5, TRAV10, TRAV12-1, TRAV8-2, TRAV13-1, TRAV8-4, ENSG00000256379, LOC100419912, TRAV25, TRAV32, ENSG00000256221, TRAJ56, TRAJ52, TRAJ49, TRAJ47,
TRAJ34, TRAJ33, TRAJ32, TRAJ28, TRAJ20, TRAJ19, OR6J1, SLC7A7, RBM23, HAUS4, MIR4707, ENSG00000259132, ENSG00000280129, C14orf93, CDH24, LOC105370705, C14orf119, RNF212B, RNU6-1046P, THTPA, AP1G2, ENSG00000270618, ENSG00000258887, ENSG00000259529, REC8,
IPO4, AL136295.17, AL136295.7, NEDD8, NEDD8-MDP1, TINF2, TGM1, RABGGTA, AL096870.6, AL096870.8, LTB4R, SDR39U1, ENSG00000258744, CTSG, NOVA1-DT, LINC01551, G2E3-AS1, ENSG00000203546, RNU6-602P, ARHGAP5, ENSG00000258655, RNU6-7, AL161665.2, AL136298.1, AL161851.2,
ENSG00000258897, ENSG00000151327, PSMA6, NFKBIA, AL133304.2, LINC00609, ENSG00000258690, MIPOL1, MIA2-AS1, FBXO33, ENSG00000286123, ENSG00000251363, LOC100533628, AL442163.1, LOC100420765, RRAGAP1, PRPF39-DT, MIS18BP1, LINC00871, AL358335.2, RN7SL1, LRR1, DNAAF2, ENSG00000259155, ENSG00000258462,
KLHDC2, SOS2, MAP4K5, RN7SL452P, LOC124903423, TRIM9, TMX1, RNA5SP385, RTRAF, TXNDC16, GPR137C, RPS3AP46, ENSG00000231922, CGRRF1, DLGAP5, FBXO34, FBXO34-AS1, ATG14, ENSG00000271484, PELI2, AL138995.1, TMEM260, AL161757.5, AP5M1, EXOC5,
CCDC198, ARMH4, RTN1, ENSG00000258896, AL049874.3, PRKCH, PRKCH-AS1, ENSG00000258777, SNAPC1, ENSG00000279633, RHOJ, AL049871.1, WDR89, LOC105370532, ENSG00000258411, AL161756.1, ZBTB25, ZBTB1, HSPA2, HSPA2-AS1, FNTB, MAX-AS1, LINC02324, ENSG00000214759, AL355076.2,
AL391261.2, LINC02290, AL157997.1, PLEK2, MIR5694, RN7SL706P, RPL7AP5, ENSG00000258623, AL133313.1, ENSG00000289626, ENSG00000258531, EXD2, PLEKHD1, AL157996.2, LOC124900353, ENSG00000259033, ADAM20P1, TTC9, TTC9-DT, ENSG00000259115, MAP3K9, MAP3K9-DT, ENSG00000275630, AC004825.2, RN7SL683P,
AC004974.1, AC005993.1, ENSG00000239544, DNAL1, LINC02274, ZNF410, COQ6, FAM161B, BBOF1, NPC2, PROX2, DLST, AL049780.2, TMED10, AL691403.2, ENSG00000289340, ENSG00000259687, GPATCH2L, AF111169.3, IRF2BPL, ZDHHC22, GSTZ1, SPTLC2, ENSG00000258668, ALKBH1,
SLIRP, NRXN3-AS2, CEP128, ENSG00000205579, ENSG00000242163, SEL1L, ENSG00000258743, RNU6-976P, LINC02328, ENSG00000259096, KCNK10, SPATA7, RNU4-92P, ENSG00000258752, ENSG00000258380, FOXN3-AS1, CALM1, ENSG00000287663, GPR68, TC2N, ENSG00000259020, MOAP1, AL122023.1, AL132642.1, DDX24,
IFI27L1, SERPINA6, SERPINA11, SERPINA12, AL121612.1, DICER1, DICER1-AS1, ENSG00000259084, ENSG00000275033, TUNAR, AL133167.1, C14orf132, RNU2-33P, VRK1, SETD3, CCDC85C, EML1, YY1, MIR6764, SLC25A47, ENSG00000258620, LINC00523, LOC124903422, MIR654, MIR300,
MIR376B, MIR376A2, MIR376A1, ENSG00000223403, LOC100128373, LOC124903387, RPL26P4, AL118558.3, ENSG00000289482, RN7SL472P, ZNF839, ANKRD9, RPL23AP11, TRAF3, ENSG00000289207, ENSG00000259775, ENSG00000291313, SNORA28, ENSG00000258851, KLC1, SIVA1, AL583722.2, ENSG00000279140, CDCA4, GPR132,
MIR6765, NUDT14, ENSG00000257622, BRF1, ENSG00000257341, ENSG00000234402, IGHD5-24, IGHD2-15, IGHV3-13, IGHV1-17, IGHV3-20, IGHVII-30-1, IGHV1-58, IGHV4-59, ENSG00000223506, IGHV2-70D, HERC2P2, MKRN3, SNRPN, ENSG00000214265, SNURF, SNORD108, LOC124903592, LOC100420466, AC021979.2,
APBA2, AC022613.2, ENSG00000285035, ENSG00000290886, LINC02352, AVEN, EMC4, LPCAT4, ACTG1P15, ENSG00000259917, DPH6, DPH6-DT, LINC02853, LOC105370769, CDIN1, MEIS2, AC078909.1, LINC02345, AC116158.1, THBS1, ENSG00000276107, EIF2AK4, BUB1B, ENSG00000137843, ENSG00000259307,
INAFM2, DISP2, ENSG00000289148, KNSTRN, CCDC32, RPUSD2, RAD51, RAD51-AS1, RMDN3, SPINT1, SPINT1-AS1, EXD1, CHP1, OIP5, NUSAP1, TYRO3, ENSG00000259838, LOC105370791, MIR626, PLA2G4B, ENSG00000260282, AC090510.4, TMEM62, EPB42, ELL3,
WDR76, EIF3J-DT, SPG11, ENSG00000259231, TERB2, AC051619.6, AC051619.7, ENSG00000259354, SQOR, SEMA6D, SLC12A1, CTXN2, ENSG00000259235, DUT, ENSG00000259700, EID1, DTWD1, FAM227B, USP8, RPL32P30, AP4E1, MIR7973-1, MIR7973-2, GLDN, DMXL2,
AC026770.1, AC090971.5, ENSG00000259712, ENSG00000259577, ENSG00000259301, ENSG00000280362, UNC13C, RAB27A, AC018926.2, PIGB, PIGBOS1, ENSG00000285805, AC068726.1, ZNF280D, LINC03065, AC010999.1, AC018904.2, ENSG00000259250, ENSG00000278513, ADAM10, ENSG00000286897, ENSG00000288745, FAM81A, RPS3AP6, ICE2,
RORA-AS1, ENSG00000286457, ENSG00000259675, C2CD4A, LOC107984784, LACTB, RPS27L, RAB8B, ENSG00000259459, CIAO2A, PCLAF, ENSG00000259316, TRIP4, AC100830.3, AC013553.4, UBAP1L, CLPX, ENSG00000279268, PARP16, RNU5A-1, DPP8, TIPIN, AC116913.1, MIR4512, SMAD6,
ENSG00000259347, SMAD3-AS1, LOC105370873, CORO2B, ENSG00000271232, NOX5, GLCE, PAQR5-DT, AC027237.4, KIF23, KIF23-AS1, ENSG00000259215, ENSG00000289525, LINC02205, SALRNA3, LARP6, MYO9A, ENSG00000260173, AC100827.3, AC090826.2, SEMA7A, LOC124900366, ENSG00000260103, AC012435.3, MIR4513,
ENSG00000261606, MPI, MAN2C1, PTPN9, ENSG00000246877, LOC101929408, UBE2Q2, NRG4, ENSG00000287503, ISL2, ENSG00000261232, ENSG00000278991, HYKK, CHRNA3, CHRNB4, ENSG00000290426, ENSG00000289561, BCL2A1, ENSG00000279719, ZFAND6, RNU6-380P, AC023302.2, MESD, ENSG00000259692, MEX3B,
ENSG00000289703, SAXO2, CPEB1, CPEB1-AS1, AP3B2, WHAMM, BTBD1, MIR4515, HDGFL3, ENSG00000176700, WDR73, ZNF592, ENSG00000291212, KLHL25, ENSG00000259560, MED28P6, MRPS11, MRPL46, AEN, ENSG00000261549, RNU7-195P, ENSG00000279708, MESP1, ANPEP, IDH2,
ENSG00000259685, RN7SL346P, IQGAP1, FURIN, HDDC3, ENSG00000258665, SV2B, ENSG00000258476, LINC02253, LINC02251, LOC124903587, AC015660.2, CERS3, AC015712.1, AC015712.7, CHSY1, ENSG00000279970, OR4F15, DDX11L10, POLR3K, SNRNP25, NPRL3, MRPL28, CAPN15, ENSG00000277142
